Organism: Homo sapiens
Source: Harmonizome dataset CORUM Protein Complexes
Set type: protein complex
Association: protein-protein complex associations from curated complexes
Measurement: association by literature curation

Genes (10):
MED14, MED4, MED6, MED17, MED24, MED7, MED23, MED16, MED18, MED15

Set: CRSP-Mediator 2 complex
Link: http://mips.helmholtz-muenchen.de/genre/proj/corum/complexdetails.html?id=910
